# HOXD4 (homeobox D4)

Organism: Homo sapiens
Source: ChEA3 tissue library, urinary
Content: genes co-expressed with the factor in samples of this tissue

Co-expressed genes (300):
AC009336.19, HOXD9, RTL5, PAX2, HOXD10, SSBP3, HOXC10, HOXB5, FBN3, PTMS, C20orf96, HOXC5, PTOV1, HOXA5, NR2F1, TSPOAP1, B4GALNT4, SMO, REC8, HOXC6, SLC22A17, NR2F2, SEMA6C, HOXC4, HOXB6,
SMARCD3, ARHGAP33, CRTC1, ZNF362, FOXC2, TMEM178A, DTX3, PKDCC, UBALD1, COL9A1, ZSCAN1, GPR173, IP6K2, GDNF, ARGLU1, DDAH2, ZNF467, SIX5, AKAP8L, EVL, ATN1, HOXD3, ATXN7L2, IL11RA, COL26A1,
SAMD11, JUND, ADAMTS10, ELFN1, MATCAP1, GABBR1, SPPL2B, SSBP4, HOXA3, WT1, ERF, PABPN1, DMPK, DLG4, PLEKHG2, CNTFR, AGER, HEXD, PRRT2, HOXD11, SPSB3, NAB2, MIB2, ZSCAN18, SCX,
UNCX, PCBP4, PCED1A, TRABD2B, COL13A1, SHC2, MEIS2, MAGED4B, HOXC9, MEX3A, FGF17, CROCC, LRCH4, KLHL14, COL9A2, NOVA1, PLEKHG4B, TEAD2, CDH20, YJU2B, EBF4, LYPD1, ZNF618, EYA1, DPP6,
TSC2, AUTS2, CPAMD8, ST8SIA2, ZBTB46, PIANP, FAM193B, ZNF423, PHF1, BCL7A, ATAT1, MYO15B, PCDHGC3, CCDC154, LUC7L3, MDK, ANO8, CES5AP1, MEIS1, DNMT3A, CDH24, PRSS50, MMP23B, RARA, SOBP,
NFATC4, GIGYF1, EFS, INTS15, PLPPR3, APBB3, ROR2, SYNGAP1, TCF7L1, EMID1, ITGA8, UPF3A, TTC28, RP11-1212A22.4, ATG4B, LUC7L, CLASRP, RTF1, SCNN1D, CXXC5, LRRC4B, HOXC8, ULK1, RAB11B, SRF,
IKZF4, NCAM1, WASH2P, HOXA4, TBKBP1, GRIK5, CDK10, HOXA2, ADGRL1, BOC, RNF44, FIZ1, DYNC2I1, BAHCC1, UNC5C, ITM2C, SEPTIN6, WDR86, MFAP2, PACS2, BRSK1, SH2B1, MAP2K7, EGFL8, BMPER,
ZNF827, CASP9, UNK, ZNF821, TRPM5, DENND5B, PALM, RHPN1, SLIT1, COL11A2, RP11-213G2.5, C1QTNF4, CPXM1, ECEL1, PLA2G4B, ST6GALNAC4P1, NPAS4, CCDC74B, BGLAP, CDK11A, RP11-524C21.1, SIX2, TGIF2, HOXB3, RSPO1,
AC138969.4, AL513523.1, AL513523.2, OXER1, C1QTNF12, RFX1, CYTH2, CDK11B, DNALI1, TRIL, NNAT, ENPP7P11, CACHD1, COL2A1, GNB3, WASH3P, CHRNA7, AHDC1, GLI1, DENND6B, RP11-57G22.1, IZUMO4, ACIN1, GAL3ST3, KNDC1,
RP11-129O7.2, PLEKHA4, MEOX1, NINL, NPIPP1, LRRIQ1, NREP, H2BW2, HIP1R, AKAP17A, SALL1, RNF122, BCAM, MLLT1, CHKB, WASF3, ELAVL4, SNRNP70, TRIM45, TMEM100, CCT8L1P, RAB34, USP42, RING1, ARHGEF17,
CLIP3, NLGN2, YTHDC1, NXF1, KB-1269D1.8, RBM25, NPIPB11, SCARF2, PNISR, EFEMP2, PPP1R12C, KCNN1, RP11-231C14.4, SHISA3, FAM156B, PI4KAP2, ROBO2, LAG3, PCGF2, SOX12, GPC3, CCDC88C, BTNL2, PCDH15, SHISA8,
LHX1, LCAT, BCL9, CACNA1H, RP11-261B23.2, SLC26A10P, INAFM1, SHD, ZNF135, H1-10, MEF2B, DBN1, C1QTNF3, LENG8, GPX7, RRP7BP, LMX1B, NPIPA1, CFAP91, WASHC1, SPACA6, CEP164, INPPL1, ING4, LTBP3
